Organism: Homo sapiens
Source: Human Phenotype Ontology gene annotations

Genes with this phenotype in their diseases (21):
- COL17A1 (collagen type XVII alpha 1 chain): Localized junctional epidermolysis bullosa (ORPHA:251393, occasional)
- COL7A1 (collagen type VII alpha 1 chain): nonsyndromic congenital nail disorder 8 (OMIM:607523); Autosomal dominant generalized dystrophic epidermolysis bullosa (ORPHA:231568, frequent); Localized dystrophic epidermolysis bullosa, nails only (ORPHA:158676, frequent); 1 more
- DST (dystonin): epidermolysis bullosa simplex 3, localized or generalized intermediate, with BP230 deficiency (OMIM:615425, 1/1)
- ITGB4 (integrin subunit beta 4): Localized junctional epidermolysis bullosa (ORPHA:251393, occasional)
- KIF1A (kinesin family member 1A): Hereditary sensory and autonomic neuropathy type 2 (ORPHA:970, very frequent)
- KLHL24 (kelch like family member 24): epidermolysis bullosa simplex 6, generalized, with scarring and hair loss (OMIM:617294)
- KRT14 (keratin 14): Autosomal recessive generalized epidermolysis bullosa simplex (ORPHA:89838, occasional); Naegeli-Franceschetti-Jadassohn syndrome (ORPHA:69087, occasional)
- KRT5 (keratin 5): Autosomal recessive generalized epidermolysis bullosa simplex (ORPHA:89838, occasional); Localized Epidermolysis Bullosa Simplex 2C (OMIM:619594, 1/1)
- KRT74 (keratin 74): ectodermal dysplasia 7, hair/nail type (OMIM:614929, 4/4)
- LMNA (lamin A/C): Hutchinson-Gilford progeria syndrome (ORPHA:740, frequent)
- NECTIN1 (nectin cell adhesion molecule 1): Cleft lip/palate-ectodermal dysplasia syndrome (ORPHA:3253, frequent)
- NOTCH1 (notch receptor 1): Adams-Oliver syndrome 5 (OMIM:616028)
- PERP (p53 apoptosis effector related to PMP22): erythrokeratodermia variabilis et progressiva 7 (OMIM:619209, 1/1)
- RAB7A (RAB7A, member RAS oncogene family): Charcot-Marie-Tooth disease type 2B (OMIM:600882)
- RETREG1 (reticulophagy regulator 1): Hereditary sensory and autonomic neuropathy type 2 (ORPHA:970, very frequent)
- RUNX2 (RUNX family transcription factor 2): Cleidocranial dysplasia (ORPHA:1452, occasional)
- SCN9A (sodium voltage-gated channel alpha subunit 9): Hereditary sensory and autonomic neuropathy type 2 (ORPHA:970, very frequent)
- SMARCE1 (SWI/SNF related BAF chromatin remodeling complex subunit E1): Coffin-Siris syndrome 5 (OMIM:616938)
- WNK1 (WNK lysine deficient protein kinase 1): Hereditary sensory and autonomic neuropathy type 2 (ORPHA:970, very frequent)
- WNT10A (Wnt family member 10A): tooth agenesis, selective, 4 (OMIM:150400, 8/12); odonto-onycho-dermal dysplasia (OMIM:257980, 7/11)
- ZMPSTE24 (zinc metallopeptidase STE24): Hutchinson-Gilford progeria syndrome (ORPHA:740, frequent)

Phenotype: Dystrophic toenail
Toenail changes apart from changes of the color of the toenail (nail dyschromia) that involve partial or complete disruption of the various keratinous layers of the nail plate.
Identifier: HP:0001810
Synonyms: Dystrophic toenail changes; Poor toenail formation
Parent terms: is a Abnormal toenail morphology; is a Nail dystrophy
